Pathway: venlafaxine pharmacokinetics pathway
Species: Homo sapiens
Database: Rat Genome Database Pathway Ontology annotations
Description: The pathway of processing - absorption, distribution, metabolism or elimination - of venlafaxine. Genetic variations can result in changes in the availability of the drug.
Identifier: PW:0002474
Parent terms: is a venlafaxine drug pathway
Evidence codes: EXP inferred from experiment

Genes annotated directly: EXP from SMPDB (6):
CYP2D6 SLC6A4 CYP3A4 ABCB1 CYP2C19 SLC6A2
